Organism: Homo sapiens
Source: Enrichr library Elsevier Pathway Collection
Set type: genes taking part in a curated pathway
Resource: http://www.transgene.ru/disease-pathways/

Genes (33):
- ACTC1 (actin alpha cardiac muscle 1)
- ACTG1 (actin gamma 1)
- ACTN2 (actinin alpha 2)
- ADRB1 (adrenoceptor beta 1)
- ANKRD1 (ankyrin repeat domain 1)
- ATP2A2 (ATPase sarcoplasmic/endoplasmic reticulum Ca2+ transporting 2)
- CACNA1C (calcium voltage-gated channel subunit alpha1 C)
- CMD1F
- CSRP3 (cysteine and glycine rich protein 3)
- DAG1 (dystroglycan 1)
- DMD (dystrophin)
- GNAS (GNAS complex locus)
- LAMA2 (laminin subunit alpha 2)
- LAMA4 (laminin subunit alpha 4)
- MYBPC3 (myosin binding protein C3)
- MYH6 (myosin heavy chain 6)
- MYH7 (myosin heavy chain 7)
- MYL2 (myosin light chain 2)
- MYL3 (myosin light chain 3)
- PLN (phospholamban)
- RYR2 (ryanodine receptor 2)
- SGCA (sarcoglycan alpha)
- SGCB (sarcoglycan beta)
- SGCD (sarcoglycan delta)
- SGCG (sarcoglycan gamma)
- SLC8A1 (solute carrier family 8 member A1)
- TCAP (titin-cap)
- TNNC1 (troponin C1, slow skeletal and cardiac type)
- TNNI3 (troponin I3, cardiac type)
- TNNT2 (troponin T2, cardiac type)
- TPM1 (tropomyosin 1)
- TTN (titin)
- VCL (vinculin)

Set: Alcoholic Dilated Cardiomyopathy (Mouse Model)
